Organism: Macaca mulatta
Source: Gene Ontology annotations
Aspect: molecular function
Evidence codes: IBA biological aspect of ancestor; IEA electronic annotation

Genes annotated directly (1):
- ALDH5A1: enables, IBA; IEA

GO term: succinate-semialdehyde dehydrogenase (NAD+) activity
Catalysis of the reaction: succinate semialdehyde + NAD+ + H2O = succinate + NADH + H+.
Identifier: GO:0004777
Parent terms: is a aldehyde dehydrogenase (NAD+) activity; is a succinate-semialdehyde dehydrogenase [NAD(P)+] activity
